Organism: Homo sapiens
Source: Rat Genome Database disease ontology annotations
Evidence codes: EXP inferred from experiment; IAGP association of genotype and phenotype

Genes annotated directly (2):
- APOE (apolipoprotein E): EXP from CTD
- PSEN1 (presenilin 1): EXP from CTD; IAGP from ClinVar PMID:25741868

Disease: Alzheimer's Disease, Familial, 3, with Spastic Paraparesis and Apraxia
Identifier: DOID:9003065
Synonyms: Alzheimer disease, familial, 3, with spastic paraparesis and apraxia
Parent terms: is a apraxia; is a Alzheimer's Disease, Familial, 3, with Spastic Paraparesis
